# regulation of fibroblast apoptotic process

Organism: Rattus norvegicus
Source: Gene Ontology annotations
Aspect: biological process
Evidence codes: IMP mutant phenotype; ISO sequence orthology; ISS sequence or structural similarity

Any process that modulates the frequency, rate or extent of fibroblast apoptotic process.

Genes annotated directly (4):
- Ier3ip1 (immediate early response 3 interacting protein 1): involved in, ISS
- Ruvbl1 (RuvB-like AAA ATPase 1): involved in, IMP PMID:12185582
- Xrcc2 (X-ray repair cross complementing 2): acts upstream of or within, ISO
- Tp53 (tumor protein p53): acts upstream of or within, ISO

Further genes annotated to more specific terms (17):
- Btg1 (BTG anti-proliferation factor 1)
- Cfdp1 (chromatin remodeling protein CFDP1)
- Mir101a (microRNA 101a)
- Pik3cg (phosphatidylinositol-4,5-bisphosphate 3-kinase, catalytic subunit gamma)
- Bcl2l11 (Bcl2-like 11)
- Ddias (DNA damage-induced apoptosis suppressor)
- Prdm11 (PR/SET domain 11)
- Stk17b (serine/threonine kinase 17b)
- Mir21 (microRNA 21)
- Pik3ca (phosphatidylinositol-4,5-bisphosphate 3-kinase, catalytic subunit alpha)
- Bid (BH3 interacting domain death agonist)
- Sirt1 (sirtuin 1)
- Tp63 (tumor protein p63)
- Chd8 (chromodomain helicase DNA binding protein 8)
- Gas6 (growth arrest specific 6)
- Sfrp1 (secreted frizzled-related protein 1)
- Mir101-2 (microRNA 101-2)

Identifier: GO:2000269
Parent terms: is a regulation of apoptotic process
Regulates: regulates fibroblast apoptotic process
Child terms with annotated genes: negative regulation of fibroblast apoptotic process (11); positive regulation of fibroblast apoptotic process (7)
